resistance to chemicals: decreased (geldanamycin)
Nakaseomyces glabratus CBS 138, Candida Genome Database phenotype annotations

Parent terms: is a resistance to chemicals: decreased

Genes whose perturbation gives this phenotype (1):
- ISC1 (inositol phosphosphingolipid phospholipase): null, haploid, classical genetics PMID:42713239
